# Diamond-Blackfan anemia 7

Organism: Xenopus tropicalis
Source: Alliance of Genome Resources disease annotations
Evidence codes: IEA electronic annotation

A Diamond-Blackfan anemia that has material basis in heterozygous mutation in the RPL11 gene on chromosome 1p36.11.

Associated genes (1):
- rpl11 (ribosomal protein L11): implicated via orthology, IEA based on RPL11 (Hsa), Rpl11 (Mmu)

Identifier: DOID:0111878
Synonyms: DBA7; RPL11-related Diamond-Blackfan anemia
Parent terms: is a autosomal dominant disease; is a Diamond-Blackfan anemia
